Respiratory Depression
Homo sapiens, Enrichr library DisGeNET

Set type: genes associated with a disease
Resource: https://www.disgenet.org

Genes (29):
- CACNA1S (calcium voltage-gated channel subunit alpha1 S)
- COL6A2 (collagen type VI alpha 2 chain)
- DCTN1 (dynactin subunit 1)
- DMD (dystrophin)
- FBLN5 (fibulin 5)
- HERC2 (HECT and RLD domain containing E3 ubiquitin protein ligase 2)
- IFT80 (intraflagellar transport 80)
- IGF1R (insulin like growth factor 1 receptor)
- MAGEL2 (MAGE family member L2)
- MAPT (microtubule associated protein tau)
- MECP2 (methyl-CpG binding protein 2)
- MGME1 (mitochondrial genome maintenance exonuclease 1)
- MKRN3 (makorin ring finger protein 3)
- MKRN3-AS1 (MKRN3 antisense RNA 1)
- MOGS (mannosyl-oligosaccharide glucosidase)
- NDN (necdin, MAGE family member)
- NPAP1 (nuclear pore associated protein 1)
- OPRM1 (opioid receptor mu 1)
- PDYN (prodynorphin)
- PLAT (plasminogen activator, tissue type)
- PLOD1 (procollagen-lysine,2-oxoglutarate 5-dioxygenase 1)
- PWAR1 (Prader Willi/Angelman region RNA 1)
- PWRN1 (Prader-Willi region non-protein coding RNA 1)
- SLC23A1 (solute carrier family 23 member 1)
- SNHG14 (small nucleolar RNA host gene 14)
- SNORD115-1 (small nucleolar RNA, C/D box 115-1)
- SNORD116-1 (small nucleolar RNA, C/D box 116-1)
- SNRPN (small nuclear ribonucleoprotein polypeptide N)
- TRH (thyrotropin releasing hormone)
